# Weak Cry

Organism: Homo sapiens
Source: Harmonizome dataset DisGeNET Gene-Phenotype Associations
Set type: phenotype
Association: gene-phenotype associations curated from genetic association studies
Measurement: genetic association by data aggregation from genome-wide association and other genetic association studies

Genes (41):
- ACTA1 (actin alpha 1, skeletal muscle)
- AGRN (agrin)
- CHAT (choline O-acetyltransferase)
- CHRNA1 (cholinergic receptor nicotinic alpha 1 subunit)
- CHRNE (cholinergic receptor nicotinic epsilon subunit)
- COL13A1 (collagen type XIII alpha 1 chain)
- COLQ (collagen like tail subunit of asymmetric acetylcholinesterase)
- COQ9 (coenzyme Q9)
- CRYAB (crystallin alpha B)
- EBF3 (EBF transcription factor 3)
- EXOSC9 (exosome component 9)
- FKTN (fukutin)
- GFPT1 (glutamine--fructose-6-phosphate transaminase 1)
- HACD1 (3-hydroxyacyl-CoA dehydratase 1)
- IGHMBP2 (immunoglobulin mu DNA binding protein 2)
- ITGA7 (integrin subunit alpha 7)
- KCNMA1 (potassium calcium-activated channel subfamily M alpha 1)
- LAMA2 (laminin subunit alpha 2)
- LAMA3 (laminin subunit alpha 3)
- LAMB2 (laminin subunit beta 2)
- MAP3K20 (mitogen-activated protein kinase kinase kinase 20)
- MYH7 (myosin heavy chain 7)
- MYL2 (myosin light chain 2)
- MYO9A (myosin IXA)
- NIPBL (NIPBL cohesin loading factor)
- NSD1 (nuclear receptor binding SET domain protein 1)
- OPA1 (OPA1 mitochondrial dynamin like GTPase)
- RYR1 (ryanodine receptor 1)
- SELENON (selenoprotein N)
- SLC18A3 (solute carrier family 18 member A3)
- SLC25A1 (solute carrier family 25 member 1)
- SLC5A7 (solute carrier family 5 member 7)
- SNAP25 (synaptosome associated protein 25)
- SPECC1L (sperm antigen with calponin homology and coiled-coil domains 1 like)
- SYT2 (synaptotagmin 2)
- TPM2 (tropomyosin 2)
- TPM3 (tropomyosin 3)
- TRIP4 (thyroid hormone receptor interactor 4)
- UNC80 (unc-80 subunit of NALCN channel complex)
- VAMP1 (vesicle associated membrane protein 1)
- VPS13B (vacuolar protein sorting 13 homolog B)

Link: https://www.disgenet.org/browser/0/1/0/C0234860
